# Coxsackievirus A18 3D protein

Organism: Homo sapiens
Source: Enrichr library Virus-Host PPI P-HIPSTer 2020
Set type: human proteins that interact, or are predicted to interact, with a virus or viral protein
Resource: http://phipster.org/

Genes (33):
- APP (amyloid beta precursor protein)
- BAG3 (BAG cochaperone 3)
- BRCA1 (BRCA1 DNA repair associated)
- CBX5 (chromobox 5)
- CD8A (CD8 subunit alpha)
- CDK2 (cyclin dependent kinase 2)
- CUL1 (cullin 1)
- CUL3 (cullin 3)
- CYC1 (cytochrome c1)
- EGFR (epidermal growth factor receptor)
- ELAVL1 (ELAV like RNA binding protein 1)
- GRB2 (growth factor receptor bound protein 2)
- GSK3B (glycogen synthase kinase 3 beta)
- HDAC1 (histone deacetylase 1)
- HSPA4 (heat shock protein family A (Hsp70) member 4)
- ICAM1 (intercellular adhesion molecule 1)
- ING2 (inhibitor of growth family member 2)
- NPM1 (nucleophosmin 1)
- PVR (PVR cell adhesion molecule)
- SESN1 (sestrin 1)
- SFN (stratifin)
- SNX6 (sorting nexin 6)
- STAT3 (signal transducer and activator of transcription 3)
- TAP2 (transporter 2, ATP binding cassette subfamily B member)
- TP53 (tumor protein p53)
- TRIB3 (tribbles pseudokinase 3)
- UBC (ubiquitin C)
- YWHAB (tyrosine 3-monooxygenase/tryptophan 5-monooxygenase activation protein beta)
- YWHAE (tyrosine 3-monooxygenase/tryptophan 5-monooxygenase activation protein epsilon)
- YWHAG (tyrosine 3-monooxygenase/tryptophan 5-monooxygenase activation protein gamma)
- YWHAH (tyrosine 3-monooxygenase/tryptophan 5-monooxygenase activation protein eta)
- YWHAQ (tyrosine 3-monooxygenase/tryptophan 5-monooxygenase activation protein theta)
- YWHAZ (tyrosine 3-monooxygenase/tryptophan 5-monooxygenase activation protein zeta)
